# labyrinth mesenchyme

Organism: Mus musculus
Source: Alliance of Genome Resources curated wild-type expression
Aspect: anatomical structure

Genes expressed here (1):
- Odr4 (odr4 GPCR localization factor homolog): (TS23, RNA in situ) PMID:21267068

Identifier: EMAPA:17816
Parent terms: is a inner ear mesenchyme; part of inner ear labyrinth
